# ZNF425 (zinc finger protein 425)

Organism: Homo sapiens
Source: ChEA3 tissue library, liver
Content: genes co-expressed with the factor in samples of this tissue

Co-expressed genes (300):
NIPAL3, DNAI3, SAMTOR, LAYN, CFAP184, BEND6, MARVELD1, GNA12, CCDC136, PCDHGA11, SYNC, COL12A1, C8orf48, ZBTB47, COL1A2, FKBP9, RP11-339B21.8, DNAJC18, FZD7, ABCC1, FBN1, TPBG, FAM131B, MOXD1, SEMA3C,
HTR7P1, PCDHGB3, CNPY4, RECK, NACAD, ZNF398, NID2, ARMC9, DKK3, SLC9A1, ARMCX2, EPHB2, SPEG, CHPF2, PTK7, ANO4, ZFP69B, TMEM240, MTCL3, RP11-529A4.4, ARMC2, LRRC17, PIANP, TBC1D20, CCDC80,
TRERF1, ZNF132, SOX15, FAP, CCDC89, B3GNT9, CD248, SOCS5, RP11-366M4.11, PRPH2, SHC3, LTBP1, NRK, C22orf23, ADGRB2, TMEM237, GALNT7, NALF1, MEIS3P1, ZNF229, KITLG, HOXB5, MEIS3, RGS20, SRGAP2D,
PPM1AP1, ZNF501, SEPTIN11, PCDHGA12, GPX8, NIBAN2, XXYLT1, TIMP2, PRX, CLIP3, PXDN, GTF3C4, UBASH3B, ZNF786, PAPPA, GALNT5, HSD17B1P1, FKBP14, FSTL1, GCC1, PALLD, TMSB15B, DUX4L50, FRMD6, SNPH,
C14orf132, GAS6, POP1, EHD2, CTF1, KCTD10, SIX4, RP11-989E6.13, ZSCAN25, SMARCAL1, GLT8D2, CUEDC1, PAMR1, ZNF416, FMN1, MAP1A, SLC1A5, SMIM43, TMEM43, H2BW2, EFEMP2, ZNF17, LRRN4CL, OR13E1P, PHLDA3,
TCEAL7, YKT6, POLR3D, KCNH1, ZNF469, FZD6, PARVA, CCDC87, CEP89, PFN2, ATP2B4, SYDE1, ZKSCAN8P1, PCDHB10, CTHRC1, FZD2, RP13-122B23.9, EDIL3, RPGRIP1L, SEMA7A, MKRN2, ZNF474, COPG2, ALDH1L2, MAP6D1,
JCAD, TWSG1, LTBP2, SYT11, RPL18AP7, SHANK1, COL1A1, TP53BP1, FNDC8, LPAR1, SLC35E2A, ITGA2, HDLBP, NCDN, PCDHGB5, PYGO1, PSG5, NLRP10, P3H3, RAB23, FOXD1, ADAM9, KCNIP4, TRIM62, SEPTIN2,
OSR1, NEK11, KIAA0753, SNX12, WNT5A, DBIL5P, REXO2, TRHDE, KANK2, GOPC, RP11-579D7.8, MICAL2, ZNF827, CHN1, HIPK4, SCRN1, ABCF2, CTB-60B18.22, CLIP2, SUFU, DDR2, TRAM1L1, THRA, ZNF624, RP4-740C4.5,
GLI2, EXOC4, TFCP2, TRIM32, TRIM61, DESI2, GALNT10, ZKSCAN5, CHST14, AC009237.17, AC009238.7, AFAP1, AP3B1, ICMT, RGMB, HPS6, PHETA2, SPRED3, GPR63, TENM3, ZDHHC7, PRDM4, WLS, RP11-686D22.7, HRH1,
PRAG1, LIMK1, CDKN1A, TENM4, ZBED8L, RP11-598D12.4, RIBC1, F2RL2, NTM, CHRM2, BMP1, ATP7A, DSTYK, OPN1SW, FUT8, RTN4, FGF5, POPDC1, RP11-100G15.7, PKD2, AC008522.1, RPS6KA2, KIRREL1, MAMDC2, LRRC41,
TUBA1A, AC004985.12, GDF11, WDR47, COL5A1, ZNF311, PMS2, ATP6V1G2, AP2B1, HIF1AN, MBTPS1, UCHL1, PEA15, SMG6, MSANTD4, EPN2, CLUHP10, AL022397.1, NUDT11, COL6A1, GDF5, GPSM1, VEZF1, TWIST2, MAP4,
KCND2, GPC1, SIX1, ANKIB1, PDCL, MED20, CKAP4, CORO2B, FZD1, LRRC49, CTB-60B18.23, ZFR, LL0XNC01-240C2.1, PMS2P5, DIRAS1, HSF2BP, GJA3, CABCOCO1, FHOD1, VPS41, GSDME, P3H4, DYNC1I2, AC084219.2, BDKRB2
